Organism: Homo sapiens
Source: TransmiR v3, ChIP-seq

Level 1: binding at a predicted promoter (116):
hsa-mir-4497, hsa-mir-7-1, hsa-mir-6734, hsa-mir-603, hsa-mir-6724-3, hsa-mir-9902-2, hsa-mir-613, hsa-mir-3648-1, hsa-mir-6835, hsa-mir-1260b, hsa-mir-4524b, hsa-mir-3945, hsa-mir-3652, hsa-mir-4515, hsa-mir-6127, hsa-mir-5787, hsa-mir-6730, hsa-mir-4736, hsa-mir-1302-8, hsa-mir-10401, hsa-mir-640, hsa-mir-4256, hsa-mir-4298, hsa-mir-3648-2, hsa-mir-4655,
hsa-mir-11400, hsa-mir-6774, hsa-mir-4269, hsa-mir-3660, hsa-mir-6718, hsa-mir-596, hsa-mir-4659b, hsa-mir-7973-2, hsa-mir-103a-1, hsa-mir-5195, hsa-mir-128-2, hsa-mir-28, hsa-mir-3941, hsa-mir-4496, hsa-mir-3155a, hsa-mir-6822, hsa-mir-708, hsa-mir-101-1, hsa-mir-8078, hsa-mir-4644, hsa-mir-3925, hsa-mir-3163, hsa-mir-449b, hsa-mir-663a, hsa-mir-10399,
hsa-mir-3184, hsa-mir-3908, hsa-mir-5696, hsa-mir-6791, hsa-mir-568, hsa-mir-10396a, hsa-mir-619, hsa-mir-197, hsa-mir-661, hsa-mir-12136, hsa-mir-3134, hsa-mir-5010, hsa-mir-548h-2, hsa-mir-4530, hsa-mir-4705, hsa-mir-8072, hsa-mir-3124, hsa-mir-6842, hsa-mir-6089-1, hsa-mir-2115, hsa-mir-3671, hsa-mir-3173, hsa-mir-5698, hsa-mir-7705, hsa-mir-597,
hsa-mir-6810, hsa-mir-7850, hsa-mir-449a, hsa-mir-492, hsa-mir-29c, hsa-mir-548at, hsa-mir-29b-2, hsa-mir-4451, hsa-mir-4525, hsa-mir-6837, hsa-mir-2681, hsa-mir-10a, hsa-mir-5188, hsa-mir-6840, hsa-mir-3919, hsa-mir-4796, hsa-mir-6731, hsa-mir-586, hsa-mir-6796, hsa-mir-3943, hsa-mir-449c, hsa-mir-9902-1, hsa-mir-151a, hsa-mir-378e, hsa-mir-320e,
hsa-mir-2276, hsa-mir-4680, hsa-mir-6797, hsa-mir-4657, hsa-mir-4747, hsa-mir-4645, hsa-mir-4470, hsa-mir-6080, hsa-mir-342, hsa-mir-4647, hsa-mir-6724-1, hsa-mir-5579, hsa-mir-4324, hsa-mir-6124, hsa-mir-4662b, hsa-mir-3944

Level 2: binding at a promoter supported by high-throughput data (17):
- hsa-mir-1200
- hsa-mir-29a
- hsa-mir-29b-1
- hsa-mir-30c-1
- hsa-mir-30e
- hsa-mir-3910-2
- hsa-mir-4461
- hsa-mir-4485
- hsa-mir-4518
- hsa-mir-4529
- hsa-mir-4771-2
- hsa-mir-5193
- hsa-mir-548u
- hsa-mir-548v
- hsa-mir-6891
- hsa-mir-7847
- hsa-mir-8061

Transcription factor: IRF8 (interferon regulatory factor 8)
